damaged DNA binding
Nakaseomyces glabratus CBS 138, Gene Ontology annotations

Binding to damaged DNA.

Identifier: GO:0003684
Parent terms: is a DNA binding
Child terms with annotated genes: single-strand break-containing DNA binding (1)
Aspect: molecular function
Evidence codes: IEA electronic annotation

Genes annotated directly: enables, IEA (8):
CAGL0E05588g, CAGL0F02959g, CAGL0H07293g, CAGL0J07216g, CAGL0L00363g, CAGL0L11176g, YKU70, YKU80

Further genes annotated to more specific terms (1):
CAGL0K08932g
